# polyphosphate catabolic process

Organism: Escherichia coli K-12
Source: Gene Ontology annotations
Aspect: biological process
Evidence codes: IBA biological aspect of ancestor; IMP mutant phenotype

The chemical reactions and pathways resulting in the breakdown of a polyphosphate, the anion or salt of polyphosphoric acid.

Genes annotated directly (1):
- ppx (exopolyphosphatase): acts upstream of or within, IMP PMID:9143103 | involved in, IBA

Identifier: GO:0006798
Synonyms: polyphosphate breakdown; polyphosphate catabolism; polyphosphate degradation
Parent terms: is a polyphosphate metabolic process; is a catabolic process
